microRNA set: organelle assembly (GO:0070925)
Species: Mus musculus
Database: miEAA, GO Annotations indirect mature

microRNAs (3):
mmu-miR-17-5p, mmu-miR-26a-5p, mmu-miR-30e-5p
